autosomal recessive polycystic kidney disease
Xenopus laevis, Alliance of Genome Resources disease annotations

A polycystic kidney disease characterized by the presence of multiple cysts located in the kidney resulting from ciliopathy that disrupts the function of primary cilium, inherited in an autosomal recessive fashion.

Identifier: DOID:0110861
Synonyms: AR-PKD; ARPKD; autosomal recessive polycystic kidney; polycystic kidney disease, infantile, type I
Parent terms: is a autosomal recessive disease; is a polycystic kidney disease
Child terms with annotated genes: polycystic kidney disease 4 (1); polycystic kidney disease 5 (2)
Evidence codes: IEA electronic annotation

Associated genes (8):
- cdc25a.S (cell division cycle 25A S homeolog): marker via orthology, IEA based on CDC25A (Hsa)
- pkhd1.L (PKHD1 ciliary IPT domain containing fibrocystin/polyductin L homeolog): implicated via orthology, IEA based on PKHD1 (Hsa)
- c3.S (complement C3 S homeolog): marker via orthology, IEA based on C3 (Hsa)
- gpbar1.L (G protein-coupled bile acid receptor 1 L homeolog): marker via orthology, IEA based on GPBAR1 (Hsa)
- c3.L (complement C3 L homeolog): marker via orthology, IEA based on C3 (Hsa)
- gpbar1.S (G protein-coupled bile acid receptor 1 S homeolog): marker via orthology, IEA based on GPBAR1 (Hsa)
- alg9.L (ALG9, alpha-1,2-mannosyltransferase L homeolog): implicated via orthology, IEA based on ALG9 (Hsa)
- cdc25a.L (cell division cycle 25A L homeolog): marker via orthology, IEA based on CDC25A (Hsa)

Further genes annotated to more specific terms (2):
- dzip1l.L (DAZ interacting zinc finger protein 1-like L homeolog)
- dzip1l.S (DAZ interacting zinc finger protein 1-like S homeolog)
